Organism: Homo sapiens
Source: LncTarD

Positively regulated targets (3):
- CEMIP (cell migration inducing hyaluronidase 1): Colorectal cancer, ceRNA(miR-140-5p), cell invasion(+);cell migration(+);cell proliferation(+); PMID 31011255
- E2F7 (E2F transcription factor 7): Pancreatic cancer, ceRNA(miR-148b), cancer progression(+); PMID 33155202
- ZEB2 (zinc finger E-box binding homeobox 2): Non-small cell lung cancer, ceRNA(miR-130b-3p), cell proliferation(+);cell invasion(+);cell migration(+); PMID 31389608

Regulator (lncRNA or gene): CASC19 (cancer susceptibility 19)
